microRNA: rno-miR-92a
Species: Rattus norvegicus
Database: miRecords validated targets

Validated targets (1):
- Vsnl1 (visinin-like 1): PMID 18258830
